Organism: Homo sapiens
Source: CellMarker 2.0
Tissue: Gonad
Condition: normal

Marker genes (2):
- POU5F1 (POU class 5 homeobox 1): reported as OCT4; experiment (PMID 15236325)
- SYCP3 (synaptonemal complex protein 3): experiment (PMID 15236325)

Cell type: Germ cell, Gonad
Cell Ontology: CL:0000586
Papers: Germ cells enter meiosis in a rostro-caudal wave during development of the mouse ovary. Molecular reproduction and development 2004 (PMID 15236325)
